Organism: Homo sapiens
Source: Enrichr library Azimuth Cell Types 2021
Set type: marker genes of a cell type
Resource: https://azimuth.hubmapconsortium.org/

Genes (12):
PDGFRB, NID1, COL4A2, COX4I2, PTN, KCNK3, TACC1, CALD1, COL4A1, LAMB1, LAMC3, CHN1

Gene set: Pericyte CL0000669
